Organism: Homo sapiens
Source: Harmonizome dataset Rummagene Transcription Factor Associations 2026
Set type: transcription factor
Association: gene-transcription factor associations from automated text-mining of biomedical literature
Measurement: association by text-mining

Genes (44):
MAZ, MBD6, MBNL1, MBOAT7, MBTD1, MCL1, MCTS1, MDM4, MEAK7, MED10, MED14, MED15, MED16, MED17, MED18, MED21, MED23, MED24, MED25, MED4, MEFV, MEIS1, MEPCE, METTL14, METTL15,
METTL22, METTL4, METTL9, MEX3C, MFAP1, MFAP3, MFAP3L, MFSD1, MFSD8, MGLL, MGRN1, MIA2, MIA3, MIB1, MIB2, SAXO6, SLC60A2, SLC68A1, SLC71A1

Gene set: PMC12211054-spectrum.00100-25-s0002.pdf-79-MAZ_MAZ
Study: PMC12211054
